Organism: Homo sapiens
Source: TransmiR v3, ChIP-seq

Level 1: binding at a predicted promoter (233):
hsa-mir-6131 hsa-mir-26a-2 hsa-mir-3180-3 hsa-mir-6736 hsa-mir-4796 hsa-mir-12115 hsa-mir-101-1 hsa-mir-12119 hsa-mir-4672 hsa-mir-1302-3 hsa-mir-23a hsa-mir-5004 hsa-mir-6876 hsa-mir-6080 hsa-mir-604 hsa-mir-27a hsa-mir-1229 hsa-mir-5189 hsa-mir-1184-1 hsa-mir-10400 hsa-mir-6505 hsa-mir-3675 hsa-mir-6089-1 hsa-mir-181d hsa-mir-12130
hsa-mir-3915 hsa-mir-340 hsa-mir-5188 hsa-mir-3691 hsa-mir-8078 hsa-mir-12116 hsa-mir-629 hsa-mir-5094 hsa-mir-3652 hsa-mir-4683 hsa-mir-4476 hsa-mir-4486 hsa-mir-4325 hsa-let-7i hsa-mir-24-2 hsa-mir-1180 hsa-mir-564 hsa-mir-6822 hsa-mir-10392 hsa-mir-4705 hsa-mir-6529 hsa-mir-7976 hsa-mir-3180-4 hsa-mir-6798 hsa-mir-9986
hsa-mir-634 hsa-mir-5008 hsa-mir-3124 hsa-mir-212 hsa-mir-107 hsa-mir-4267 hsa-mir-33b hsa-mir-548f-3 hsa-mir-6129 hsa-mir-1302-2 hsa-mir-548v hsa-mir-4508 hsa-mir-3188 hsa-mir-4660 hsa-mir-5696 hsa-mir-3680-2 hsa-mir-12127 hsa-mir-6737 hsa-mir-4540 hsa-mir-4505 hsa-mir-7844 hsa-mir-4521 hsa-mir-10393 hsa-mir-9718 hsa-mir-129-2
hsa-mir-34a hsa-mir-1908 hsa-mir-11399 hsa-mir-330 hsa-mir-132 hsa-mir-130b hsa-mir-4999 hsa-mir-3921 hsa-let-7a-1 hsa-mir-5699 hsa-mir-1183 hsa-mir-4514 hsa-mir-548f-5 hsa-mir-4757 hsa-mir-6730 hsa-mir-569 hsa-mir-8082 hsa-mir-1234 hsa-mir-301b hsa-mir-8076 hsa-mir-618 hsa-mir-4678 hsa-mir-5787 hsa-mir-4285 hsa-mir-181c
hsa-mir-6766 hsa-mir-3180-5 hsa-mir-12122 hsa-mir-611 hsa-mir-4764 hsa-mir-3155a hsa-mir-6754 hsa-mir-4659a hsa-mir-4754 hsa-mir-568 hsa-mir-10396a hsa-mir-483 hsa-mir-146b hsa-mir-6796 hsa-mir-639 hsa-mir-204 hsa-mir-3200 hsa-mir-4728 hsa-mir-4795 hsa-mir-6724-4 hsa-mir-548f-2 hsa-mir-1343 hsa-mir-938 hsa-mir-10394 hsa-mir-28
hsa-mir-670 hsa-mir-5087 hsa-mir-4667 hsa-mir-219a-1 hsa-mir-4488 hsa-mir-10399 hsa-mir-3137 hsa-mir-4734 hsa-let-7f-1 hsa-mir-3180-1 hsa-mir-1288 hsa-mir-3913-1 hsa-mir-12136 hsa-mir-6777 hsa-mir-4429 hsa-mir-2681 hsa-mir-6810 hsa-mir-6724-3 hsa-mir-663a hsa-mir-5690 hsa-mir-152 hsa-mir-617 hsa-mir-658 hsa-mir-4709 hsa-mir-6791
hsa-mir-3688-2 hsa-mir-4515 hsa-mir-6724-1 hsa-mir-1250 hsa-mir-943 hsa-mir-10398 hsa-mir-6724-2 hsa-mir-1913 hsa-mir-6833 hsa-mir-6883 hsa-mir-338 hsa-mir-10396b hsa-mir-1225 hsa-mir-425 hsa-let-7d hsa-mir-10401 hsa-mir-3671 hsa-mir-8072 hsa-mir-1538 hsa-mir-1255b-2 hsa-mir-3913-2 hsa-mir-6773 hsa-mir-6787 hsa-mir-4666a hsa-mir-1284
hsa-mir-4258 hsa-mir-661 hsa-mir-197 hsa-mir-6825 hsa-mir-548ar hsa-mir-9903 hsa-mir-4797 hsa-mir-4425 hsa-mir-4726 hsa-mir-190a hsa-mir-455 hsa-mir-548j hsa-mir-6829 hsa-mir-3143 hsa-mir-651 hsa-mir-4647 hsa-mir-8063 hsa-mir-3178 hsa-mir-1302-9 hsa-mir-3609 hsa-mir-4793 hsa-mir-6721 hsa-mir-6511a-2 hsa-mir-4329 hsa-mir-5009
hsa-mir-1226 hsa-mir-3678 hsa-mir-6770-2 hsa-mir-4706 hsa-mir-8075 hsa-mir-1199 hsa-mir-657 hsa-mir-4784 hsa-mir-582 hsa-mir-3649 hsa-mir-606 hsa-mir-6871 hsa-mir-1302-10 hsa-mir-6077 hsa-mir-196a-1 hsa-mir-3661 hsa-mir-3605 hsa-mir-4716 hsa-mir-613 hsa-mir-548ac hsa-mir-185 hsa-mir-550a-3 hsa-mir-6068 hsa-mir-4464 hsa-mir-1243
hsa-mir-6859-2 hsa-mir-191 hsa-mir-1843 hsa-mir-3648-1 hsa-mir-3648-2 hsa-mir-1301 hsa-mir-6073 hsa-mir-3180-2

Level 2: binding at a promoter supported by high-throughput data (404):
hsa-let-7f-2, hsa-mir-101-2, hsa-mir-103a-2, hsa-mir-106b, hsa-mir-1181, hsa-mir-1200, hsa-mir-1233-1, hsa-mir-1233-2, hsa-mir-1236, hsa-mir-1248, hsa-mir-1253, hsa-mir-1254-1, hsa-mir-1255a, hsa-mir-1268b, hsa-mir-1273d, hsa-mir-1276, hsa-mir-1277, hsa-mir-1278, hsa-mir-128-1, hsa-mir-1285-1, hsa-mir-1289-1, hsa-mir-1291, hsa-mir-1292, hsa-mir-1293, hsa-mir-1294,
hsa-mir-1296, hsa-mir-1302-11, hsa-mir-1302-4, hsa-mir-1303, hsa-mir-1304, hsa-mir-1306, hsa-mir-1307, hsa-mir-1322, hsa-mir-1469, hsa-mir-149, hsa-mir-1539, hsa-mir-17, hsa-mir-182, hsa-mir-1825, hsa-mir-183, hsa-mir-18a, hsa-mir-19a, hsa-mir-19b-1, hsa-mir-20a, hsa-mir-2110, hsa-mir-2116, hsa-mir-22, hsa-mir-224, hsa-mir-2277, hsa-mir-2278,
hsa-mir-23b, hsa-mir-24-1, hsa-mir-2467, hsa-mir-25, hsa-mir-27b, hsa-mir-2909, hsa-mir-29b-2, hsa-mir-29c, hsa-mir-301a, hsa-mir-3064, hsa-mir-30b, hsa-mir-30c-1, hsa-mir-30d, hsa-mir-30e, hsa-mir-3115, hsa-mir-3121, hsa-mir-3122, hsa-mir-3127, hsa-mir-3128, hsa-mir-3130-2, hsa-mir-3131, hsa-mir-3132, hsa-mir-3133, hsa-mir-3135a, hsa-mir-3140,
hsa-mir-3146, hsa-mir-3150a, hsa-mir-3153, hsa-mir-3158-1, hsa-mir-3160-1, hsa-mir-3162, hsa-mir-3163, hsa-mir-3165, hsa-mir-3170, hsa-mir-3173, hsa-mir-3175, hsa-mir-3176, hsa-mir-3177, hsa-mir-3179-1, hsa-mir-3179-4, hsa-mir-3181, hsa-mir-3189, hsa-mir-3192, hsa-mir-3193, hsa-mir-3194, hsa-mir-3198-2, hsa-mir-3199-2, hsa-mir-320b-2, hsa-mir-324, hsa-mir-339,
hsa-mir-33a, hsa-mir-345, hsa-mir-3610, hsa-mir-3614, hsa-mir-3618, hsa-mir-3620, hsa-mir-3621, hsa-mir-3646, hsa-mir-3651, hsa-mir-3654, hsa-mir-3655, hsa-mir-3656, hsa-mir-3658, hsa-mir-3662, hsa-mir-3677, hsa-mir-3680-1, hsa-mir-3692, hsa-mir-378g, hsa-mir-378j, hsa-mir-3912, hsa-mir-3936, hsa-mir-3939, hsa-mir-3941, hsa-mir-3942, hsa-mir-424,
hsa-mir-4257, hsa-mir-4263, hsa-mir-4292, hsa-mir-4306, hsa-mir-4308, hsa-mir-4315-1, hsa-mir-4315-2, hsa-mir-4320, hsa-mir-4323, hsa-mir-4326, hsa-mir-4427, hsa-mir-4434, hsa-mir-4438, hsa-mir-4440, hsa-mir-4441, hsa-mir-4444-1, hsa-mir-4448, hsa-mir-4449, hsa-mir-4453, hsa-mir-4458, hsa-mir-4469, hsa-mir-4470, hsa-mir-4479, hsa-mir-4485, hsa-mir-4489,
hsa-mir-4499, hsa-mir-449a, hsa-mir-449b, hsa-mir-449c, hsa-mir-4503, hsa-mir-4504, hsa-mir-450a-1, hsa-mir-450a-2, hsa-mir-450b, hsa-mir-4511, hsa-mir-4512, hsa-mir-4519, hsa-mir-452, hsa-mir-4523, hsa-mir-4525, hsa-mir-4534, hsa-mir-4535, hsa-mir-454, hsa-mir-4633, hsa-mir-4639, hsa-mir-4642, hsa-mir-4644, hsa-mir-4646, hsa-mir-4648, hsa-mir-4651,
hsa-mir-4654, hsa-mir-4655, hsa-mir-4657, hsa-mir-4668, hsa-mir-4677, hsa-mir-4687, hsa-mir-4690, hsa-mir-4691, hsa-mir-4707, hsa-mir-4720, hsa-mir-4721, hsa-mir-4724, hsa-mir-4729, hsa-mir-4730, hsa-mir-4731, hsa-mir-4738, hsa-mir-4741, hsa-mir-4744, hsa-mir-4748, hsa-mir-4750, hsa-mir-4751, hsa-mir-4755, hsa-mir-4761, hsa-mir-4769, hsa-mir-4774,
hsa-mir-4775, hsa-mir-4777, hsa-mir-4779, hsa-mir-4781, hsa-mir-4785, hsa-mir-4800, hsa-mir-4803, hsa-mir-4804, hsa-mir-484, hsa-mir-486-1, hsa-mir-491, hsa-mir-499a, hsa-mir-5000, hsa-mir-5001, hsa-mir-5006, hsa-mir-5010, hsa-mir-503, hsa-mir-5047, hsa-mir-5089, hsa-mir-5091, hsa-mir-5192, hsa-mir-542, hsa-mir-548an, hsa-mir-548aq, hsa-mir-548as,
hsa-mir-548at, hsa-mir-548aw, hsa-mir-548b, hsa-mir-548bb, hsa-mir-548d-1, hsa-mir-548k, hsa-mir-548l, hsa-mir-548n, hsa-mir-548o-2, hsa-mir-548t, hsa-mir-550a-1, hsa-mir-550a-2, hsa-mir-551b, hsa-mir-554, hsa-mir-555, hsa-mir-556, hsa-mir-558, hsa-mir-5581, hsa-mir-5585, hsa-mir-5586, hsa-mir-5587, hsa-mir-562, hsa-mir-5687, hsa-mir-5688, hsa-mir-5697,
hsa-mir-5706, hsa-mir-578, hsa-mir-580, hsa-mir-583, hsa-mir-586, hsa-mir-588, hsa-mir-590, hsa-mir-591, hsa-mir-593, hsa-mir-600, hsa-mir-607, hsa-mir-6070, hsa-mir-6079, hsa-mir-6081, hsa-mir-609, hsa-mir-612, hsa-mir-6125, hsa-mir-6133, hsa-mir-624, hsa-mir-625, hsa-mir-626, hsa-mir-628, hsa-mir-630, hsa-mir-635, hsa-mir-636,
hsa-mir-638, hsa-mir-640, hsa-mir-641, hsa-mir-643, hsa-mir-648, hsa-mir-6501, hsa-mir-6506, hsa-mir-6508, hsa-mir-6509, hsa-mir-6511a-1, hsa-mir-6511b-1, hsa-mir-6511b-2, hsa-mir-6512, hsa-mir-6514, hsa-mir-6516, hsa-mir-659, hsa-mir-664a, hsa-mir-664b, hsa-mir-671, hsa-mir-6728, hsa-mir-6729, hsa-mir-6732, hsa-mir-6734, hsa-mir-6741, hsa-mir-6742,
hsa-mir-6743, hsa-mir-6747, hsa-mir-6748, hsa-mir-6749, hsa-mir-6750, hsa-mir-6755, hsa-mir-6762, hsa-mir-6770-1, hsa-mir-6770-3, hsa-mir-6775, hsa-mir-6776, hsa-mir-6778, hsa-mir-6779, hsa-mir-6780a, hsa-mir-6780b, hsa-mir-6781, hsa-mir-6783, hsa-mir-6786, hsa-mir-6790, hsa-mir-6792, hsa-mir-6793, hsa-mir-6799, hsa-mir-6800, hsa-mir-6801, hsa-mir-6802,
hsa-mir-6803, hsa-mir-6804, hsa-mir-6806, hsa-mir-6807, hsa-mir-6809, hsa-mir-6812, hsa-mir-6814, hsa-mir-6817, hsa-mir-6820, hsa-mir-6823, hsa-mir-6824, hsa-mir-6826, hsa-mir-6827, hsa-mir-6830, hsa-mir-6832, hsa-mir-6838, hsa-mir-6840, hsa-mir-6843, hsa-mir-6844, hsa-mir-6845, hsa-mir-6846, hsa-mir-6847, hsa-mir-6848, hsa-mir-6849, hsa-mir-6852,
hsa-mir-6853, hsa-mir-6854, hsa-mir-6855, hsa-mir-6856, hsa-mir-6857, hsa-mir-6859-1, hsa-mir-6859-3, hsa-mir-6862-1, hsa-mir-6862-2, hsa-mir-6866, hsa-mir-6869, hsa-mir-6870, hsa-mir-6874, hsa-mir-6881, hsa-mir-6882, hsa-mir-6885, hsa-mir-6888, hsa-mir-7-1, hsa-mir-7106, hsa-mir-7109, hsa-mir-7110, hsa-mir-7111, hsa-mir-7113, hsa-mir-760, hsa-mir-761,
hsa-mir-762, hsa-mir-7641-2, hsa-mir-765, hsa-mir-7703, hsa-mir-7705, hsa-mir-7706, hsa-mir-7851, hsa-mir-7856, hsa-mir-8055, hsa-mir-8064, hsa-mir-8066, hsa-mir-8077, hsa-mir-8086, hsa-mir-877, hsa-mir-922, hsa-mir-92a-1, hsa-mir-92b, hsa-mir-93, hsa-mir-933, hsa-mir-939, hsa-mir-940, hsa-mir-941-1, hsa-mir-941-2, hsa-mir-941-3, hsa-mir-941-4,
hsa-mir-941-5, hsa-mir-95, hsa-mir-96, hsa-mir-98

Transcription factor: HNRNPLL (heterogeneous nuclear ribonucleoprotein L like)
